Organism: Mus musculus
Source: Alliance of Genome Resources disease annotations
Evidence codes: IEA electronic annotation

Associated genes (1):
- Mtfmt (mitochondrial methionyl-tRNA formyltransferase): implicated via orthology, IEA based on MTFMT (Hsa)

Disease: combined oxidative phosphorylation deficiency 15
A combined oxidative phosphorylation deficiency that has material basis in homozygous or compound heterozygous mutation] in the MTFMT gene on chromosome 15q22.31.
Identifier: DOID:0111491
Synonyms: COMBINED OXIDATIVE PHOSPHORYLATION DEFECT TYPE 15; COXPD15
Parent terms: is a autosomal recessive disease; is a combined oxidative phosphorylation deficiency
